Organism: Rattus norvegicus
Source: miEAA, GO Annotations indirect mature

microRNAs (2):
rno-miR-101a-3p, rno-miR-1-3p

microRNA set: intestinal epithelial cell differentiation (GO:0060575)
